# GO0002040 sprouting angiogenesis

Organism: Homo sapiens
Source: miEAA, miRWalk GO mature

microRNAs (27):
- hsa-let-7a-5p
- hsa-let-7b-5p
- hsa-let-7d-5p
- hsa-miR-1-3p
- hsa-miR-100-5p
- hsa-miR-126-3p
- hsa-miR-1260b
- hsa-miR-132-3p
- hsa-miR-155-5p
- hsa-miR-17-5p
- hsa-miR-18a-5p
- hsa-miR-192-5p
- hsa-miR-193b-3p
- hsa-miR-19a-3p
- hsa-miR-200b-3p
- hsa-miR-200c-3p
- hsa-miR-20a-5p
- hsa-miR-23b-3p
- hsa-miR-30a-3p
- hsa-miR-30a-5p
- hsa-miR-331-3p
- hsa-miR-335-5p
- hsa-miR-34a-5p
- hsa-miR-484
- hsa-miR-615-3p
- hsa-miR-92a-3p
- hsa-miR-98-5p
